HNF1A human tf ARCHS4 coexpression
Homo sapiens, Enrichr library ARCHS4 TFs Coexp

Set type: genes whose expression correlates most with the named gene across public RNA-seq samples
Resource: http://amp.pharm.mssm.edu/archs4

Genes (299):
KLF2P4, TM4SF5, SDHAF3, TIMM23B, AS3MT, APOC4-APOC2, NKAPD1, A1CF, RP5-994D16.12, ABCG5, RP11-506B6.7, EEF1A1P29, AGT, ITIH2, EFCC1, SGO1, OR13I1P, AC136616.1, LRRC74B, HNRNPA3P5, INAVA, YPEL1, CLSPN, UGT2B10, RP11-553N16.1,
KRT10-AS1, PRR23C, RP11-490K7.1, NR0B2, LYPD5, SPC25, NPC1L1, AMBP, ELAC1, RP11-347H15.5, MSH5, NPAS2, PCBD2, MED20, EIF3FP3, CLCN2, ANKS4B, ZNF442, TMEM45B, PITHD1, AC010522.1, H3P44, POU3F2, GJB1, PRODH2,
F5, CNNM3, AGFG2, MYEF2, SP5, RNF128, AGMAT, PRIM2, TRIM15, CCDC60, C4B_2, SLC5A9, RP11-296A18.5, SLC38A3, GCKR, FGFR4, PKMP4, HNRNPA1P52, APOB, APCDD1, HNRNPA1P59, TEAD2, NKX6-1, DUSP9, RP11-23E10.4,
RAB17, SERPINA11, PCSK6, SOAT2, PRPSAP1, TF, CYP17A1, PGK1P2, CYP4F12, PBLD, SLC36A2, PRAP1, VMAC, RP11-140L24.4, SLC51A, POFUT1, SIX6, ARHGAP11B, OVOS2P, NR5A1, SLC67A1, POU3F1, CPN2, HGD, GLYCTK,
FAR2P3, HOGA1, CREB3L3, PTMA, VIL1, SNRPD2P1, TNFRSF19, FANCE, MLXIPL, TMC7, HSD17B7P2, C8G, SERPINA6, ABCG8, RP11-188I24.1, TRIM73, AHSG, SERPIND1, MED27, CYP3A5, PAH, CDC42P6, NOX1, RP11-147I3.1, NR1I2,
CTD-2521M24.4, NOTUM, CDHR2, ABCC6, KLHDC1, ANKRD30BP2, KCTD1, FAM90A25P, POU2F1, SHH, UNGP1, LRRC8E, ACKR2, TSSC2, FBXW10, SMLR1, TGFBR3, F7, AC098614.2, IGFBP1, CTD-2542C24.2, EPS8L3, PCK1, PTPRH, RP11-144L1.8,
APOM, RILPL1, KLB, AC091492.2, COA3, DLL1, SPSB4, CMTM8, MST1, F2, ASGR2, VWCE, NBEAL1, UPB1, SERPINF2, PINLYP, ABCC6P1, CTD-2547L16.3, HERC2P4, ZNF286B, RP11-2I17.1, ORM2, HPN, CENPL, BPIFB2,
CTD-2528L19.3, G6PC1, CPN1, FAM106A, CTC-505O3.1, C2, SERPINA1, L3MBTL3, NEUROG2, ETFB, SLC2A8, RP11-266I3.1, ITIH3, HNF4A, ATP6V0A2, HLA-DQA1, EZH1, HMGB1P3, HYAL1, FGL1, SLC39A5, RP11-175P19.2, SLC28A1, DGAT1, RPL10P5,
PRRG4, AC064850.4, ASGR1, ADH6, ITIH1, THAP12P1, KHK, EIF2B2, C5, CYP4F2, AGXT, FABP1, PIPOX, SEMA4G, FTCD, HMGB2, EIF3LP2, ATP5F1AP2, ARIH2OS, TNFSF15, NPM1P48, MST1P2, PLA2G4D, RP11-804M7.1, TMPRSS7,
BNIP3P1, MOGAT2, RPL21P131, CARM1LP, FAM133CP, DCLRE1A, PROC, CHDH, SLC13A5, COL27A1, USP46, RP11-51O6.1, ELOCP2, CTBP2P4, SLC25A44, ASCL1, FMO5, YTHDF2P1, DHRS2, RPSAP46, NR1H4, CFI, E2F8, PDSS1, FAM221B,
EMC4, DQX1, PBOV1, TVP23C, RP11-760D2.10, DRD4, DNAJA1P3, ENPP7, SULT2A1, PCK2, ABCC2, RP13-104F24.3, RPL7P26, BHMT2, EMC3-AS1, LIN9, AGBL4, EEF1A1P36, C2orf72, GLYATL1, SLC25A21, NT5DC4, PCDHGA4, NDE1P2, ALB,
DMBX1, LGALS14, RP11-569G9.7, MAT1A, MCM10, SLC67A1-AS, AKR7A3, PDE4C, RP11-474D14.2, B3GALT5, RPL12P2, GTF2IRD2P1, RPL21P111, RP11-136H13.2, PET100, GDI2P2, EPHB2, GLTPD2, APOH, CES2, RPSAP21, RHBG, TMEM192, ANG
